Organism: Xenopus laevis
Source: Xenbase phenotype annotations

Genes whose perturbation gives this phenotype (1):
- cfap206.L (cilia and flagella associated protein 206 L homeolog): CRISPR PMID:32376681

Phenotype: obsolete increased cilium motility in multiciliated cell
Identifier: XPO:0133416
